# EP300 (EP300 lysine acetyltransferase) (part 14 of 15)

Organism: Homo sapiens
Source: GTRD 20.06
Method: at least one ChIP-seq meta-cluster of the factor in the promoter, -1000 to +100 bp from the transcription start site

Bound genes, continued:
RPS15AP7, RPS15AP8, RPS15P4, RPS15P6, RPS15P8, RPS16, RPS16P6, RPS16P8, RPS17, RPS17P1, RPS17P10, RPS17P12, RPS17P13, RPS17P2, RPS17P6, RPS18, RPS18P10, RPS18P12, RPS18P13, RPS18P14, RPS18P3, RPS18P7, RPS19, RPS19BP1, RPS19P1,
RPS19P6, RPS19P7, RPS2, RPS20, RPS20P15, RPS20P17, RPS20P20, RPS20P23, RPS20P25, RPS20P28, RPS20P29, RPS20P33, RPS20P6, RPS20P9, RPS21, RPS21-DT, RPS21P1, RPS21P5, RPS21P6, RPS23, RPS23P1, RPS23P3, RPS24, RPS24P12, RPS25,
RPS26, RPS26P19, RPS26P21, RPS26P24, RPS26P46, RPS26P48, RPS26P49, RPS26P59, RPS26P9, RPS27, RPS27A, RPS27AP1, RPS27AP14, RPS27AP16, RPS27AP18, RPS27AP19, RPS27AP4, RPS27AP6, RPS27AP9, RPS27L, RPS27P16, RPS27P22, RPS27P30, RPS28, RPS29,
RPS29P14, RPS29P20, RPS29P22, RPS29P24, RPS2P1, RPS2P10, RPS2P11, RPS2P13, RPS2P17, RPS2P20, RPS2P21, RPS2P24, RPS2P31, RPS2P32, RPS2P33, RPS2P36, RPS2P37, RPS2P40, RPS2P42, RPS2P46, RPS2P53, RPS2P54, RPS2P57, RPS2P6, RPS3,
RPS3A, RPS3AP18, RPS3AP20, RPS3AP21, RPS3AP23, RPS3AP28, RPS3AP29, RPS3AP37, RPS3AP4, RPS3AP46, RPS3AP6, RPS3AP7, RPS3AP9, RPS3P1, RPS3P2, RPS3P3, RPS3P4, RPS3P5, RPS3P6, RPS3P7, RPS4X, RPS4XP12, RPS4XP16, RPS4XP18, RPS4XP2,
RPS4XP5, RPS4XP8, RPS4Y1, RPS5, RPS5P2, RPS5P5, RPS5P6, RPS6, RPS6KA1, RPS6KA2, RPS6KA2-IT1, RPS6KA3, RPS6KA4, RPS6KA5, RPS6KA6, RPS6KB1, RPS6KB2, RPS6KC1, RPS6KL1, RPS6P10, RPS6P14, RPS6P17, RPS6P23, RPS6P26, RPS6P9,
RPS7, RPS7P1, RPS7P10, RPS7P3, RPS7P4, RPS7P7, RPS7P9, RPS8, RPS8P3, RPS8P5, RPS8P7, RPS8P8, RPS9, RPS9P3, RPSA, RPSAP1, RPSAP11, RPSAP12, RPSAP16, RPSAP17, RPSAP18, RPSAP19, RPSAP20, RPSAP27, RPSAP28,
RPSAP3, RPSAP31, RPSAP33, RPSAP36, RPSAP4, RPSAP43, RPSAP51, RPSAP52, RPSAP54, RPSAP62, RPSAP64, RPSAP65, RPSAP73, RPSAP74, RPTOR, RPUSD1, RPUSD2, RPUSD3, RPUSD4, RRAD, RRAGA, RRAGB, RRAGC, RRAGC-DT, RRAGD,
RRAS, RRAS2, RRBP1, RREB1, RRH, RRM1, RRM2, RRM2B, RRM2P2, RRN3, RRN3P1, RRN3P4, RRP1, RRP12, RRP15, RRP1B, RRP36, RRP7A, RRP7BP, RRP8, RRP9, RRS1, RRS1-DT, RSAD1, RSAD2,
RSBN1, RSBN1L, RSF1, RSKR, RSL1D1, RSL24D1, RSL24D1P3, RSPH1, RSPH1-DT, RSPH14, RSPH3, RSPH4A, RSPH6A, RSPH9, RSPO1, RSPO2, RSPO3, RSPO4, RSPRY1, RSRC1, RSRC2, RSRP1, RSU1, RSU1P3, RTBDN,
RTBDN-AS1, RTCA, RTCB, RTEL1, RTEL1-TNFRSF6B, RTF1, RTF2, RTKN, RTKN2, RTL1, RTL10, RTL3, RTL5, RTL6, RTL8A, RTL8B, RTL8C, RTL9, RTN1, RTN2, RTN3, RTN4, RTN4IP1, RTN4R, RTN4RL1,
RTN4RL1-AS1, RTN4RL2, RTP1, RTP2, RTP3, RTP4, RTP5, RTRAF, RTTN, RUBCN, RUBCNL, RUFY1, RUFY2, RUFY3, RUFY4, RUMY1, RUMY2, RUNDC1, RUNDC3A, RUNDC3B, RUNX1T1, RUNX2, RUNX3, RUSC1, RUSC1-AS1,
RUSC2, RUSF1, RUSF1-DT, RUVBL1, RUVBL1-AS1, RUVBL2, RWDD1, RWDD2A, RWDD2B, RWDD3, RWDD3-DT, RWDD4, RXFP1, RXFP3, RXFP4, RXRA, RXRB, RXRG, RXYLT1, RXYLT1-AS1, RYK, RYR1, RYR2, RYR3, RYR3-DT,
S100A1, S100A10, S100A11, S100A12, S100A13, S100A14, S100A15A, S100A16, S100A2, S100A3, S100A4, S100A5, S100A6, S100A7A, S100A8, S100A9, S100B, S100P, S100PBP, S100Z, S1PR1, S1PR2, S1PR3, S1PR4, S1PR5,
SAA1, SAA4, SAAL1, SAC3D1, SACK1A, SACK1A-AS1, SACK1B, SACK1D, SACK1E, SACK1F, SACK1G, SACK1H, SACM1L, SACS, SACS-AS1, SAE1, SAFB, SAFB2, SAG, SAILR, SALL1, SALL2, SALL3, SALL4, SALL4P1,
SALL4P3, SALRNA3, SAMD10, SAMD11, SAMD12, SAMD13, SAMD14, SAMD15, SAMD3, SAMD4A, SAMD4B, SAMD5, SAMD7, SAMD8, SAMD9, SAMD9L, SAMHD1, SAMM50, SAMM50P1, SAMMSON, SAMSN1, SAMSN1-AS1, SAMTOR, SANBR, SAP130,
SAP18, SAP18P1, SAP18P3, SAP25, SAP30, SAP30-DT, SAP30BP, SAP30BP-AS1, SAP30L, SAP30L-AS1, SAPCD1, SAPCD2, SAPCD2P2, SAPCD2P4, SAR1A, SAR1B, SARAF, SARDH, SARM1, SARNP, SARS1, SARS2, SART1, SART3, SASH1,
SASH3, SASS6, SAT1, SAT1-DT, SAT2, SATB1, SATB2, SATB2-AS1, SAV1, SAXO1, SAXO2, SAXO3, SAXO4, SAXO5, SAXO6, SAYSD1, SBDS, SBDSP1, SBF1, SBF1P1, SBF2, SBF2-AS1, SBK1, SBK2, SBK3,
SBNO1, SBNO1-AS1, SBNO2, SBSPON, SC5D, SCAANT1, SCAF1, SCAF11, SCAF4, SCAF8, SCAI, SCAMP1, SCAMP1-AS1, SCAMP2, SCAMP3, SCAMP4, SCAMP5, SCAND1, SCAND3, SCAND3-AS1, SCAND3P1, SCAP, SCAPER, SCARA3, SCARA5,
SCARB1, SCARB2, SCARF1, SCARF2, SCARNA13, SCARNA14, SCARNA16, SCARNA17, SCARNA2, SCARNA20, SCARNA3, SCART1, SCAT1, SCAT2, SCAT8, SCCPDH, SCD, SCD5, SCDAL, SCEL, SCFD1, SCFD2, SCG2, SCG3, SCG5,
SCG5-AS1, SCGB1A1, SCGB1D2, SCGB2A1, SCGB2B2, SCGB3A2, SCGN, SCHIP1, SCIMP, SCIN, SCIRT, SCLT1, SCLY, SCMH1, SCMH1-DT, SCML1, SCML2, SCML4, SCN1A, SCN1B, SCN2A, SCN2B, SCN3A, SCN3B, SCN4A,
SCN4B, SCN5A, SCN7A, SCN8A, SCN9A, SCNN1A, SCNN1B, SCNN1D, SCNN1G, SCO1, SCO2, SCOC, SCP2, SCP2D1, SCPEP1, SCRG1, SCRIB, SCRN1, SCRN2, SCRN3, SCRT1, SCRT2, SCT, SCTR, SCTR-AS1,
SCUBE1, SCUBE1-AS1, SCUBE1-AS2, SCUBE2, SCUBE3, SCX, SCYL1, SCYL2, SCYL2P1, SCYL3, SDAD1, SDAD1P1, SDAD1P3, SDC1, SDC2, SDC3, SDC4, SDCBP, SDCBP2, SDCBP2-AS1, SDCCAG8, SDE2, SDF2, SDF2L1, SDF4,
SDHA, SDHAF1, SDHAF2, SDHAF3, SDHAF4, SDHAP1, SDHAP2, SDHAP3, SDHAP4, SDHB, SDHC, SDHD, SDK1, SDK1-AS1, SDK2, SDK2-AS1, SDR16C5, SDR16C6P, SDR39U1, SDR42E1, SDR42E2, SDR9C7, SDS, SDSL, SEC11A,
SEC11C, SEC13, SEC14L1, SEC14L2, SEC14L4, SEC14L5, SEC14L6, SEC16A, SEC1P, SEC22A, SEC22B, SEC22C, SEC23A, SEC23A-AS1, SEC23B, SEC23IP, SEC24A, SEC24B, SEC24B-AS1, SEC24C, SEC24D, SEC31A, SEC31B, SEC61A1, SEC61A2,
SEC61B, SEC61G, SEC61G-DT, SEC62, SEC63, SEC63P1, SECISBP2, SECISBP2L, SECTM1, SEH1L, SEL1L, SEL1L2, SEL1L3, SELE, SELENBP1, SELENOF, SELENOH, SELENOI, SELENOK, SELENOM, SELENON, SELENOO, SELENOOLP, SELENOP, SELENOS,
SELENOT, SELENOV, SELENOW, SELL, SELP, SELPLG, SEM1, SEMA3A, SEMA3B, SEMA3C, SEMA3D, SEMA3E, SEMA3F, SEMA3F-AS1, SEMA3G, SEMA4A, SEMA4B, SEMA4C, SEMA4D, SEMA4F, SEMA4G, SEMA5A, SEMA5B, SEMA6A, SEMA6A-AS1,
SEMA6A-AS2, SEMA6B, SEMA6C, SEMA6D, SEMA6D-AS2, SEMA7A, SEMG1, SEMG2, SENCR, SENP1, SENP2, SENP3, SENP5, SENP6, SENP7, SENP8, SEPHS1, SEPHS1P6, SEPHS2, SEPSECS, SEPTIN1, SEPTIN10, SEPTIN11, SEPTIN12, SEPTIN2,
SEPTIN3, SEPTIN4, SEPTIN4-AS1, SEPTIN5, SEPTIN6, SEPTIN7, SEPTIN7-DT, SEPTIN7P1, SEPTIN7P10, SEPTIN7P11, SEPTIN7P12, SEPTIN7P13, SEPTIN7P2, SEPTIN7P6, SEPTIN7P8, SEPTIN7P9, SEPTIN8, SEPTIN9, SEPTIN9-DT, SERAC1, SERBP1, SERF2, SERGEF, SERHL, SERHL2,
SERINC1, SERINC2, SERINC3, SERINC4, SERINC5, SERP1, SERP2, SERPINA1, SERPINA10, SERPINA11, SERPINA12, SERPINA13P, SERPINA3, SERPINA4, SERPINA5, SERPINA7, SERPINB1, SERPINB10, SERPINB11, SERPINB13, SERPINB2, SERPINB3, SERPINB4, SERPINB5, SERPINB6,
SERPINB7, SERPINB8, SERPINB8P1, SERPINB9, SERPINC1, SERPIND1, SERPINE1, SERPINE2, SERPINE3, SERPINF1, SERPINF2, SERPING1, SERPINH1, SERPINI1, SERPINI2, SERTAD1, SERTAD2, SERTAD3, SERTAD3-AS1, SERTAD4, SESN1, SESN2, SESN3, SESTD1, SET,
SETBP1, SETBP1-DT, SETD1A, SETD1B, SETD2, SETD3, SETD4, SETD5, SETD6, SETD9, SETDB1, SETDB2, SETMAR, SETP11, SETP6, SETX, SEZ6, SEZ6L, SEZ6L2, SF1, SF3A1, SF3A2, SF3A3, SF3B1, SF3B2,
SF3B3, SF3B4, SF3B4P1, SF3B5, SF3B6, SFI1, SFMBT1, SFMBT2, SFN, SFPQ, SFR1, SFRP1, SFRP2, SFRP4, SFRP5, SFSWAP, SFT2D1, SFT2D2, SFT2D3, SFTA1P, SFTA2, SFTA3, SFTPA1, SFTPA2, SFTPB,
SFTPC, SFTPD, SFXN1, SFXN2, SFXN3, SFXN4, SFXN5, SGCA, SGCB, SGCD, SGCE, SGCG, SGCZ, SGF29, SGIP1, SGK1, SGK2, SGK3, SGMS1, SGMS2, SGO1, SGO2, SGPL1, SGPP1, SGPP2,
SGSH, SGSM1, SGSM2, SGSM3, SGTA, SGTB, SH2B1, SH2B2, SH2B3, SH2D1B, SH2D2A, SH2D3A, SH2D3C, SH2D4A, SH2D4B, SH2D5, SH2D6, SH2D7, SH3BGR, SH3BGRL, SH3BGRL2, SH3BGRL3, SH3BP1, SH3BP2, SH3BP4,
SH3BP5, SH3BP5-AS1, SH3BP5L, SH3D19, SH3GL1, SH3GL2, SH3GL3, SH3GLB1, SH3GLB2, SH3KBP1, SH3PXD2A, SH3PXD2A-AS1, SH3PXD2B, SH3RF1, SH3RF2, SH3RF3, SH3TC1, SH3TC2, SH3TC2-DT, SH3YL1, SHANK1, SHANK2, SHANK2-AS1, SHANK2-AS3, SHARPIN,
SHB, SHBG, SHC1, SHC2, SHC3, SHC4, SHCBP1, SHCBP1L, SHD, SHE, SHF, SHFL, SHH, SHISA2, SHISA3, SHISA4, SHISA5, SHISA7, SHISA8, SHISA9, SHISAL1, SHISAL2A, SHISAL2B, SHKBP1, SHLD1,
SHLD2, SHLD3, SHMT1, SHMT2, SHOC1, SHOC2, SHOX2, SHPK, SHPRH, SHQ1, SHROOM1, SHROOM2, SHROOM3, SHROOM4, SHTN1, SI, SIAE, SIAH1, SIAH2, SIAH3, SIDT1, SIDT2, SIGIRR, SIGLEC1, SIGLEC10,
SIGLEC14, SIGLEC15, SIGLEC16, SIGLEC17P, SIGLEC5, SIGLEC6, SIGLEC7, SIGLEC9, SIGLECL1, SIGMAR1, SIK2, SIK3, SIKE1, SIL1, SIM1, SIM2, SIMC1, SIN3A, SIN3B, SINHCAF, SIPA1, SIPA1L1, SIPA1L1-AS1, SIPA1L2, SIPA1L3,
SIRAL1, SIRAL2, SIRLNT, SIRPA, SIRPB1, SIRPB2, SIRPB3P, SIRPG, SIRPG-AS1, SIRT1, SIRT2, SIRT3, SIRT4, SIRT5, SIRT6, SIRT7, SIT1, SIVA1, SIX1, SIX2, SIX3, SIX3-AS1, SIX4, SIX5, SIX6,
SKA1, SKA2, SKA3, SKAP1, SKAP1-AS2, SKAP2, SKI, SKIC2, SKIC3, SKIC8, SKIDA1, SKIL, SKOR1, SKOR1-AS1, SKOR2, SKP1, SKP2, SLA, SLA2, SLAIN1, SLAIN2, SLAMF1, SLAMF6, SLAMF7, SLAMF8,
SLAMF9, SLBP, SLC10A1, SLC10A2, SLC10A3, SLC10A4, SLC10A6, SLC10A7, SLC11A1, SLC11A2, SLC12A1, SLC12A2, SLC12A2-DT, SLC12A3, SLC12A4, SLC12A5, SLC12A5-AS1, SLC12A6, SLC12A7, SLC12A8, SLC12A9, SLC12A9-AS1, SLC13A1, SLC13A3, SLC13A4,
SLC13A5, SLC14A1, SLC14A2, SLC15A1, SLC15A2, SLC15A3, SLC15A4, SLC15A5, SLC16A1, SLC16A10, SLC16A11, SLC16A12, SLC16A13, SLC16A14, SLC16A14P1, SLC16A2, SLC16A3, SLC16A4, SLC16A5, SLC16A6, SLC16A7, SLC16A8, SLC16A9, SLC17A1, SLC17A2,
SLC17A3, SLC17A5, SLC17A6, SLC17A6-DT, SLC17A7, SLC17A8, SLC17A9, SLC18A1, SLC18A2, SLC18A2-AS1, SLC18A3, SLC18B1, SLC19A1, SLC19A2, SLC19A3, SLC19A4P, SLC1A1, SLC1A2, SLC1A2-AS1, SLC1A2-AS2, SLC1A3, SLC1A3-AS1, SLC1A4, SLC1A5, SLC1A6,
SLC1A7, SLC20A1, SLC20A2, SLC22A10, SLC22A11, SLC22A12, SLC22A13, SLC22A14, SLC22A15, SLC22A16, SLC22A17, SLC22A2, SLC22A20P, SLC22A23, SLC22A25, SLC22A3, SLC22A31, SLC22A4, SLC22A5, SLC22A6, SLC22A7, SLC22A8, SLC22A9, SLC23A1, SLC23A2,
SLC24A1, SLC24A2, SLC24A3, SLC24A4, SLC25A1, SLC25A10, SLC25A11, SLC25A12, SLC25A13, SLC25A14, SLC25A15, SLC25A16, SLC25A17, SLC25A18, SLC25A19, SLC25A1P5, SLC25A2, SLC25A20, SLC25A21, SLC25A21-AS1, SLC25A22, SLC25A23, SLC25A24, SLC25A25, SLC25A26,
SLC25A27, SLC25A28, SLC25A29, SLC25A3, SLC25A30, SLC25A31, SLC25A32, SLC25A33, SLC25A34, SLC25A35, SLC25A36, SLC25A37, SLC25A38, SLC25A39, SLC25A39P2, SLC25A3P1, SLC25A4, SLC25A40, SLC25A42, SLC25A43, SLC25A44, SLC25A45, SLC25A46, SLC25A47, SLC25A48,
SLC25A5, SLC25A5-AS1, SLC25A51, SLC25A51P4, SLC25A52, SLC25A53, SLC25A5P1, SLC25A6, SLC25A6P1, SLC25A6P6, SLC26A1, SLC26A11, SLC26A2, SLC26A3, SLC26A4, SLC26A5, SLC26A5-AS1, SLC26A6, SLC26A7, SLC26A8, SLC26A9, SLC27A1, SLC27A2, SLC27A3, SLC27A4,
SLC27A5, SLC27A6, SLC28A1, SLC28A2, SLC28A2-AS1, SLC28A3, SLC28A3-AS1, SLC29A1, SLC29A2, SLC29A3, SLC2A1, SLC2A1-DT, SLC2A10, SLC2A11, SLC2A12, SLC2A13, SLC2A13P1, SLC2A14, SLC2A2, SLC2A3, SLC2A4, SLC2A4RG, SLC2A5, SLC2A6, SLC2A7,
SLC2A8, SLC2A9, SLC2A9-AS1, SLC30A1, SLC30A10, SLC30A3, SLC30A4, SLC30A5, SLC30A6, SLC30A6-DT, SLC30A7, SLC30A8, SLC30A9, SLC31A1, SLC31A2, SLC32A1, SLC33A1, SLC33A2, SLC34A1, SLC34A2, SLC34A3, SLC35A1, SLC35A2, SLC35A3, SLC35A4,
SLC35A5, SLC35B1, SLC35B2, SLC35B3, SLC35B4, SLC35C1, SLC35D1, SLC35D2, SLC35D3, SLC35D4, SLC35E1, SLC35E2B, SLC35E3, SLC35E4, SLC35F1, SLC35F2, SLC35F3, SLC35F4, SLC35F5, SLC35F6, SLC35G1, SLC35G2, SLC35G6, SLC35H1, SLC36A1,
SLC36A2, SLC36A3, SLC36A4, SLC37A1, SLC37A2, SLC37A3, SLC37A4, SLC38A1, SLC38A10, SLC38A11, SLC38A12, SLC38A2, SLC38A2-AS1, SLC38A3, SLC38A4, SLC38A4-AS1, SLC38A5, SLC38A6, SLC38A7, SLC38A8, SLC38A9, SLC39A1, SLC39A10, SLC39A11, SLC39A12,
SLC39A12-AS1, SLC39A13, SLC39A13-AS1, SLC39A14, SLC39A2, SLC39A3, SLC39A4, SLC39A5, SLC39A6, SLC39A7, SLC39A8, SLC39A9, SLC3A2, SLC40A1, SLC41A1, SLC41A2, SLC41A3, SLC41A3-AS1, SLC43A1, SLC43A2, SLC43A3, SLC44A1, SLC44A2, SLC44A3, SLC44A3-AS1,
SLC44A4, SLC45A1, SLC45A2, SLC45A3, SLC45A4, SLC45A4-AS1, SLC46A1, SLC46A3, SLC47A1, SLC47A1P1, SLC47A2, SLC48A1, SLC49A3, SLC49A4, SLC4A1, SLC4A10, SLC4A11, SLC4A1AP, SLC4A2, SLC4A3, SLC4A4, SLC4A5, SLC4A7, SLC4A8, SLC4A8-AS1,
SLC4A9, SLC50A1, SLC51A, SLC51B, SLC52A1, SLC52A2, SLC52A3, SLC5A1, SLC5A10, SLC5A11, SLC5A12, SLC5A2, SLC5A3, SLC5A4-AS1, SLC5A4P1, SLC5A5, SLC5A6, SLC5A7, SLC5A9, SLC60A1, SLC60A2, SLC60A2-DT, SLC60A2P1, SLC61A1, SLC66A1,
SLC66A1LP, SLC66A2, SLC66A2P2, SLC66A3, SLC67A1, SLC67A1-AS, SLC67A2, SLC68A1, SLC68A2P, SLC6A1, SLC6A1-AS1, SLC6A11, SLC6A12, SLC6A12-AS1, SLC6A13, SLC6A14, SLC6A15, SLC6A17, SLC6A18, SLC6A19, SLC6A2, SLC6A20, SLC6A3, SLC6A4, SLC6A6,
SLC6A7, SLC6A8, SLC6A9, SLC71A1, SLC71A2, SLC71A3P, SLC75A1, SLC7A1, SLC7A10, SLC7A11, SLC7A11-AS1, SLC7A13, SLC7A14, SLC7A2, SLC7A3, SLC7A4, SLC7A5, SLC7A5-AS1, SLC7A5P1, SLC7A6, SLC7A6OS, SLC7A7, SLC7A8, SLC7A9, SLC8A1,
SLC8A2, SLC8A3, SLC8B1, SLC9A1, SLC9A2, SLC9A3, SLC9A3-OT1, SLC9A3P2, SLC9A4, SLC9A5, SLC9A6, SLC9A7, SLC9A7P1, SLC9A8, SLC9A9, SLC9A9-AS1, SLC9B1, SLC9B1P2, SLC9B1P3, SLC9B2, SLC9C1, SLC9C2, SLC9D1, SLCO1A2, SLCO1B3,
SLCO1C1, SLCO2A1, SLCO2B1, SLCO3A1, SLCO4A1, SLCO4A1-AS1, SLCO4C1, SLCO5A1, SLCO5A1-AS1, SLCO6A1, SLEAR, SLF1, SLF2, SLFN11, SLFN12, SLFN12L, SLFN13, SLFN5, SLFNL1, SLFNL1-AS1, SLIRP, SLIRP-OT1, SLIRPP2, SLIT1, SLIT1-AS1,
SLIT2, SLIT2-IT1, SLIT3, SLITRK1, SLITRK2, SLITRK3, SLITRK4, SLITRK5, SLITRK6, SLK, SLMAP, SLN, SLPI, SLTM, SLU7, SLURP1, SLX4, SLX4IP, SLX9, SMAD1, SMAD1-AS1, SMAD1-AS2, SMAD2, SMAD3, SMAD3-AS1,
SMAD4, SMAD5, SMAD5-AS1, SMAD6, SMAD7, SMAD9, SMAGP, SMAP1, SMAP2, SMARCA1, SMARCA2, SMARCA4, SMARCA5, SMARCAD1, SMARCAD1-DT, SMARCAL1, SMARCB1, SMARCC1, SMARCC2, SMARCD1, SMARCD2, SMARCD3, SMARCE1, SMARCE1P1, SMASR,
SMBD1P, SMC1A, SMC1B, SMC2, SMC3, SMC4, SMC5, SMC6, SMCHD1, SMCO1, SMCO2, SMCO3, SMCO4, SMCR2, SMCR5, SMCR8, SMDT1, SMG1, SMG1P1, SMG1P3, SMG1P4, SMG1P5, SMG5, SMG6, SMG7,
SMG7-AS1, SMG8, SMG9, SMIM1, SMIM10, SMIM10L1, SMIM10L2A, SMIM10L2B, SMIM12, SMIM13, SMIM14, SMIM14-DT, SMIM15, SMIM18, SMIM19, SMIM2-AS1, SMIM20, SMIM22, SMIM23, SMIM24, SMIM26, SMIM28, SMIM29, SMIM29-AS1, SMIM3,
SMIM30, SMIM31, SMIM33, SMIM35, SMIM36, SMIM43, SMIM45, SMIM47, SMIM5, SMIM7, SMIM9, SMKR1, SMLR1, SMNDC1, SMNP, SMO, SMOC1, SMOC2, SMOX, SMPD1, SMPD2, SMPD3, SMPD4, SMPD4BP, SMPD4P1,
SMPD4P2, SMPDL3A, SMPDL3B, SMR3B, SMS, SMTN, SMTNL2, SMU1, SMUG1, SMUG1-AS1, SMURF1, SMURF2, SMYD1, SMYD2, SMYD3, SMYD3-AS1, SMYD4, SMYD5, SNAI1, SNAI2, SNAI3, SNAI3-AS1, SNAP23, SNAP25, SNAP25-AS1,
SNAP29, SNAP47, SNAP91, SNAPC1, SNAPC2, SNAPC3, SNAPC4, SNAPC5, SNAPIN, SNCA, SNCA-AS1, SNCAIP, SNCAIP-AS2, SNCAIP-AS3, SNCB, SNCG, SND1, SND1-IT1, SNED1, SNF8, SNHG1, SNHG10, SNHG11, SNHG12, SNHG15,
SNHG16, SNHG17, SNHG18, SNHG19, SNHG20, SNHG21, SNHG25, SNHG26, SNHG28, SNHG29, SNHG3, SNHG31, SNHG32, SNHG33, SNHG4, SNHG5, SNHG7, SNHG8, SNIP1, SNN, SNORA1, SNORA10, SNORA11B, SNORA13, SNORA14B,
SNORA16A, SNORA17A, SNORA17B, SNORA21, SNORA22, SNORA24, SNORA24B, SNORA26, SNORA27, SNORA28, SNORA29, SNORA2B, SNORA30B, SNORA31, SNORA31B, SNORA33, SNORA37, SNORA38, SNORA3A, SNORA40, SNORA40B, SNORA40C, SNORA41, SNORA44, SNORA47,
SNORA48, SNORA48B, SNORA49, SNORA50C, SNORA51, SNORA53, SNORA54, SNORA57, SNORA58B, SNORA59A, SNORA5A, SNORA5B, SNORA5C, SNORA60, SNORA61, SNORA62, SNORA63, SNORA63B, SNORA63E, SNORA64, SNORA65, SNORA67, SNORA68, SNORA70, SNORA70B,
SNORA70C, SNORA70D, SNORA70H, SNORA71A, SNORA71D, SNORA71E, SNORA72, SNORA73A, SNORA73B, SNORA74, SNORA74D, SNORA75, SNORA77, SNORA77B, SNORA78, SNORA79B, SNORA7A, SNORA8, SNORA80A, SNORA80B, SNORA80D, SNORA84, SNORA9, SNORC, SNORD10,
SNORD100, SNORD101, SNORD102, SNORD104, SNORD105, SNORD108, SNORD11, SNORD110, SNORD112, SNORD113-8, SNORD114-1, SNORD114-11, SNORD114-12, SNORD114-13, SNORD114-15, SNORD114-16, SNORD114-17, SNORD114-18, SNORD114-19, SNORD114-2, SNORD114-20, SNORD114-21, SNORD114-22, SNORD114-23, SNORD114-26,
SNORD114-27, SNORD114-28, SNORD114-29, SNORD114-3, SNORD114-30, SNORD114-31, SNORD114-5, SNORD115-1, SNORD115-10, SNORD115-14, SNORD115-16, SNORD115-17, SNORD115-19, SNORD115-2, SNORD115-21, SNORD115-24, SNORD115-3, SNORD115-35, SNORD115-38, SNORD115-40, SNORD115-5, SNORD116-10, SNORD116-13, SNORD116-18, SNORD116-19,
SNORD116-25, SNORD116-27, SNORD116-28, SNORD116-3, SNORD116-5, SNORD116-6, SNORD116-7, SNORD116-9, SNORD117, SNORD118, SNORD11B, SNORD12, SNORD121B, SNORD125, SNORD12B, SNORD12C, SNORD13, SNORD13E, SNORD13P3, SNORD14, SNORD14A, SNORD14C, SNORD14D, SNORD14E, SNORD15A,
SNORD15B, SNORD17, SNORD18B, SNORD19, SNORD1A, SNORD1B, SNORD1C, SNORD2, SNORD20, SNORD21, SNORD22, SNORD23, SNORD24, SNORD25, SNORD26, SNORD27, SNORD28, SNORD30, SNORD32A, SNORD33, SNORD34, SNORD35A, SNORD35B, SNORD36B, SNORD37,
SNORD38A, SNORD38B, SNORD3D, SNORD3J, SNORD3P1, SNORD42B, SNORD43, SNORD45A, SNORD45B, SNORD45C, SNORD46, SNORD48, SNORD49A, SNORD4A, SNORD50B, SNORD51, SNORD52, SNORD54, SNORD55, SNORD56B, SNORD58A, SNORD58B, SNORD59A, SNORD60, SNORD61,
SNORD63, SNORD63B, SNORD64, SNORD65C, SNORD66, SNORD70, SNORD70B, SNORD73B, SNORD74B, SNORD77B, SNORD8, SNORD83A, SNORD83B, SNORD84, SNORD88C, SNORD9, SNORD93, SNORD95, SNORD96A, SNORD96B, SNORD98, SNORD99, snoZ196, SNPH, SNRK,
SNRNP200, SNRNP25, SNRNP27, SNRNP35, SNRNP40, SNRNP48, SNRNP70, SNRPA, SNRPA1, SNRPA1-DT, SNRPB, SNRPB2, SNRPC, SNRPCP11, SNRPD1, SNRPD2, SNRPD3, SNRPE, SNRPF, SNRPF-DT, SNRPG, SNRPGP14, SNRPGP18, SNRPN, SNTA1,
SNTB1, SNTB1-AS2, SNTB2, SNTG1, SNTG2, SNTG2-AS1, SNU13, SNUPN, SNURF, SNW1, SNX1, SNX10, SNX10-AS1, SNX11, SNX12, SNX13, SNX14, SNX15, SNX16, SNX17, SNX18, SNX18P27, SNX19, SNX2, SNX20,
SNX21, SNX22, SNX24, SNX25, SNX25P1, SNX27, SNX29, SNX29P2, SNX2P2, SNX3, SNX30, SNX30-DT, SNX31, SNX32, SNX33, SNX4, SNX5, SNX5P1, SNX6, SNX7, SNX8, SNX9, SOAT1, SOAT2, SOBP,
SOCS1, SOCS2, SOCS2-AS1, SOCS3, SOCS3-DT, SOCS4, SOCS5, SOCS5P1, SOCS5P3, SOCS5P5, SOCS6, SOCS7, SOD1, SOD1P1, SOD2, SOD3, SOFU1, SOHLH2, SON, SORBS1, SORBS2, SORBS2-AS1, SORBS3, SORCS1, SORCS2,
SORCS3, SORD, SORD2P, SORL1, SORL1-AS1, SORT1, SOS1, SOS2, SOWAHA, SOWAHB, SOWAHC, SOWAHCP5, SOWAHD, SOX1, SOX1-OT, SOX10, SOX11, SOX12, SOX13, SOX14, SOX15, SOX17, SOX18, SOX2, SOX2-OT,
SOX21, SOX21-AS1, SOX3, SOX30, SOX4, SOX5, SOX5-AS1, SOX6, SOX7, SOX7-AS1, SOX8, SOX9, SOX9-AS1, SP1, SP100, SP110, SP140, SP140L, SP2, SP3, SP4, SP5, SP6, SP7, SP8,
SP9, SPA17, SPAAR, SPACA1, SPACA3, SPACA4, SPACA5, SPACA6, SPACA6-AS1, SPACA7, SPACA9, SPACDR, SPAG1, SPAG16, SPAG17, SPAG4, SPAG5, SPAG6, SPAG7, SPAG8, SPAG9, SPAM1, SPANXB1, SPARC, SPARCL1,
SPART, SPART-AS1, SPAST, SPATA1, SPATA12, SPATA13, SPATA13-AS1, SPATA16, SPATA17, SPATA18, SPATA2, SPATA20, SPATA21, SPATA22, SPATA24, SPATA25, SPATA2L, SPATA3, SPATA3-AS1, SPATA31E1, SPATA31F3, SPATA31G1, SPATA31J1, SPATA32, SPATA33,
SPATA4, SPATA41, SPATA42, SPATA6, SPATA6L, SPATA7, SPATA8-AS1, SPATA9, SPATC1, SPATC1L, SPATS1, SPATS2, SPATS2L, SPC24, SPC25, SPCS1, SPCS2, SPCS3, SPCS3-AS1, SPDEF, SPDL1, SPDYA, SPDYC, SPECC1, SPECC1-DT,
SPECC1L, SPECC1L-ADORA2A, SPECC1P2, SPEF1, SPEF2, SPEG, SPEM1, SPEN, SPEN-AS1, SPESP1, SPG11, SPG21, SPHK1, SPHK2, SPHKAP, SPI1, SPIB, SPIC, SPICE1, SPICP4, SPICP5, SPIDR, SPIN1, SPIN2A, SPIN2B,
SPIN3, SPIN4, SPINDOC, SPINK13, SPINK2, SPINK4, SPINK5, SPINK8, SPINK9, SPINT1, SPINT1-AS1, SPINT2, SPINT3, SPIRE1, SPIRE2, SPMAP1, SPMAP2, SPMAP2L, SPMIP1, SPMIP10, SPMIP11, SPMIP2, SPMIP4, SPMIP5, SPMIP6,
SPMIP8, SPN, SPNS1, SPNS2, SPNS3, SPO11, SPOCD1, SPOCK1, SPOCK2, SPOCK3, SPON1, SPON2, SPOP, SPOPL, SPOUT1, SPP1, SPP2, SPPL2A, SPPL2B, SPPL2C, SPPL3, SPR, SPRED1, SPRED2, SPRED3,
SPRING1, SPRR2A, SPRR2D, SPRR2G, SPRR4, SPRTN, SPRY1, SPRY2, SPRY3, SPRY4, SPRYD3, SPRYD4, SPRYD7, SPSB1, SPSB3, SPSB4, SPTA1, SPTAN1, SPTB, SPTBN1, SPTBN2, SPTBN4, SPTBN5, SPTLC1, SPTLC1P4,
SPTLC2, SPTLC3, SPTSSA, SPTSSB, SPTY2D1, SPX, SPZ1, SQLE, SQLE-DT, SQOR, SQSTM1, SQSTM1P1, SRA1, SRARP, SRBD1, SRC, SRCAP, SRCAP-AS1, SRCIN1, SRD5A1, SRD5A2, SRD5A3, SRD5A3-AS1, SREBF1, SREBF2,
SREK1, SREK1IP1, SRF, SRFBP1, SRGAP1, SRGAP2, SRGAP2B, SRGAP2C, SRGAP3, SRGAP3-AS2, SRGAP3-AS3, SRGN, SRI, SRL, SRM, SRMS, SRP14, SRP14-DT, SRP19, SRP54, SRP68, SRP72, SRP72P1, SRP72P2, SRP9,
SRPK1, SRPK2, SRPK2P1, SRPK3, SRPRA, SRPRB, SRPX, SRPX2, SRR, SRRD, SRRM1, SRRM2, SRRM2-AS1, SRRM3, SRRM4, SRRM5, SRRT, SRSF1, SRSF10, SRSF11, SRSF12, SRSF2, SRSF3, SRSF4, SRSF5,
SRSF6, SRSF7, SRSF8, SRSF9, SRXN1, SS18, SS18L1, SS18L2, SS18L2P2, SSB, SSBL3P, SSBL5P, SSBL6P, SSBP1, SSBP2, SSBP3, SSBP3P5, SSBP4, SSC4D, SSC5D, SSH1, SSH2, SSH3, SSMEM1, SSNA1,
SSPN, SSPN-AS1, SSPOP, SSR1, SSR1P1, SSR1P2, SSR2, SSR3, SSR4, SSR4P1, SSRP1, SST, SSTR1, SSTR2, SSTR4, SSTR5, SSTR5-AS1, SSU72, SSU72-AS1, SSU72L6, SSUH2, SSX2IP, SSX5, ST13, ST13P15,
ST13P17, ST14, ST18, ST20, ST20-MTHFS, ST3GAL1, ST3GAL2, ST3GAL3, ST3GAL4, ST3GAL5, ST3GAL6, ST6GAL1, ST6GAL2, ST6GALNAC1, ST6GALNAC2, ST6GALNAC2P1, ST6GALNAC3, ST6GALNAC4, ST6GALNAC5, ST6GALNAC6, ST6GALNAC6-1, ST7-AS1, ST7-AS2, ST7-OT4, ST7L,
ST8SIA1, ST8SIA2, ST8SIA3, ST8SIA4, ST8SIA5, ST8SIA5-DT, ST8SIA6, ST8SIA6-AS1, STAB1, STAC, STAC2, STAG1, STAG1-DT, STAG2, STAG3, STAG3L1, STAG3L3, STAG3L4, STAG3L5P, STAM, STAM-DT, STAM2, STAMBP, STAMBPL1, STAP1,
STAP2, STAR, STARD10, STARD13, STARD13-AS, STARD3, STARD3NL, STARD4, STARD4-AS1, STARD5, STARD6, STARD7, STARD8, STARD9, STAT1, STAT2, STAT3, STAT4, STAT4-AS1, STAT5A, STAT5B, STAT6, STATH, STAU1, STAU2,
STAU2-AS1, STBD1, STBD1P1, STC1, STC2, STEAP1, STEAP1B-AS1, STEAP2, STEAP2-AS1, STEAP3, STEAP3-AS1, STEAP4, STEEP1, STIL, STIM1, STIM1-AS1, STIM2, STIM2-AS1, STIMATE, STIMATE-MUSTN1, STING1, STIP1, STK10, STK11, STK11IP,
STK16, STK17A, STK17B, STK24, STK25, STK26, STK3, STK31, STK32A, STK32B, STK32C, STK33, STK35, STK36, STK38, STK38L, STK39, STK4, STK4-DT, STK40, STKLD1, STMN1, STMN2, STMN3, STMN4,
STMND1, STMP1, STN1, STOM, STOML1, STOML2, STOML3, STON1, STON1-GTF2A1L, STON2, STOX1, STOX2, STPG1, STPG2, STPG3-AS1, STPG4, STRA6, STRA8, STRADA, STRADB, STRAP, STRBP, STRC, STRIP1, STRIP2,
STRIT1, STRN, STRN3, STRN4, STS, STT3A, STT3A-AS1, STT3B, STUB1, STUB1-DT, STUM, STX10, STX11, STX12, STX16, STX16-NPEPL1, STX17, STX18, STX18-AS1, STX19, STX1A, STX1B, STX2, STX3, STX4,
STX5, STX5-DT, STX6, STX7, STX8, STXBP1, STXBP2, STXBP3, STXBP4, STXBP5, STXBP5-AS1, STXBP5L, STXBP6, STYK1, STYX, STYXL1, STYXL2, SUB1, SUCLA2, SUCLA2-AS1, SUCLG1, SUCLG2, SUCLG2-DT, SUCNR1, SUCO,
SUDS3, SUFU, SUGCT, SUGCT-AS1, SUGP1, SUGP2, SUGT1, SUGT1-DT, SUGT1P1, SUGT1P2, SUGT1P3, SUGT1P4-STRA6LP, SUGT1P4-STRA6LP-CCDC180, SULF1, SULF2, SULT1A1, SULT1A2, SULT1B1, SULT1C2, SULT1C2P2, SULT1C3, SULT1C4, SULT1D1P2, SULT1E1, SULT2A1,
SULT2B1, SULT4A1, SULT6B1, SUMF2, SUMO1, SUMO2, SUMO2P12, SUMO2P15, SUMO2P19, SUMO3, SUMO4, SUN1, SUN2, SUN3, SUOX, SUPT16H, SUPT20H, SUPT3H, SUPT4H1, SUPT5H, SUPT6H, SUPT7L, SUPV3L1, SURF1, SURF2,
SURF4, SURF6, SUSD1, SUSD2, SUSD3, SUSD4, SUSD5, SUSD6, SUV39H1, SUV39H2, SUZ12, SV2A, SV2B, SV2C, SVBP, SVEP1, SVIL, SVIL-AS1, SVIP, SVOP, SVOPL, SWAP70, SWI5, SWSAP1, SWT1,
SYAP1, SYBU, SYCE1, SYCE1L, SYCE2, SYCE3, SYCN, SYCP1, SYCP2, SYCP2L, SYCP3, SYDE1, SYDE2, SYF2, SYF2P2, SYK, SYMPK, SYN1, SYN2, SYN3, SYNC, SYNCRIP, SYNCRIPP1, SYNDIG1, SYNDIG1L,
SYNE1, SYNE1-AS1, SYNE2, SYNE3, SYNE3-AS1, SYNE4, SYNGAP1, SYNGR1, SYNGR2, SYNGR3, SYNGR4, SYNJ1, SYNJ2, SYNJ2-IT1, SYNJ2BP, SYNJ2BP-COX16, SYNM, SYNPO, SYNPO2, SYNPO2L, SYNPO2L-AS1, SYNPR, SYNPR-AS1, SYNRG, SYP,
SYP-AS1, SYPL1, SYPL1P1, SYPL1P2, SYPL2, SYS1, SYS1-DBNDD2, SYT1, SYT10, SYT11, SYT12, SYT13, SYT14, SYT15, SYT15B, SYT16, SYT17, SYT2, SYT3, SYT4, SYT5, SYT6, SYT7, SYT8, SYT9,
SYT9-AS1, SYTL1, SYTL2, SYTL3, SYTL4, SYTL5, SYVN1, SZRD1, SZT2, TAAR2, TAAR3P, TAAR6, TAB1, TAB2, TAB2-AS1, TAB3, TAC1, TAC3, TAC4, TACC1, TACC2, TACC3, TACO1, TACR1, TACR1-AS1,
TACR2, TACR3, TACSTD2, TADA1, TADA2A, TADA2B, TADA3, TAF1, TAF10, TAF11, TAF12, TAF13, TAF15, TAF1A, TAF1A-AS1, TAF1B, TAF1C, TAF1D, TAF2, TAF3, TAF4, TAF4B, TAF5, TAF5L, TAF5LP1,
TAF6, TAF6L, TAF7, TAF7L, TAF8, TAF9, TAF9B, TAFA1, TAFA2, TAFA3, TAFA4, TAFA5, TAFA5-AS1, TAFAZZIN, TAGAP, TAGAP-AS1, TAGLN, TAGLN2, TAGLN3, TAL1, TAL2, TALDO1, TAMALIN, TAMM41, TANC1,
TANC2, TANGO2, TANGO6, TANK, TAOK1, TAOK2, TAOK3, TAP1, TAP2, TAPBP, TAPBPL, TAPT1, TAPT1-AS1, TARBP1, TARBP2, TARDBP, TARID, TARM1, TARS1, TARS2, TARS3, TAS1R1, TAS1R3, TAS2R1, TAS2R10,
TAS2R12P, TAS2R15P, TAS2R2, TAS2R30, TAS2R39, TAS2R40, TAS2R62P, TAS2R7, TASL, TASOR, TASOR2, TASP1, TAT-AS1, TATDN1, TATDN1P1, TATDN2, TATDN3, TAX1BP1, TAX1BP1-AS1, TAX1BP3, TBC1D1, TBC1D10A, TBC1D10B, TBC1D10C, TBC1D12,
TBC1D13, TBC1D14, TBC1D15, TBC1D16, TBC1D17, TBC1D19, TBC1D2, TBC1D20, TBC1D21, TBC1D22A, TBC1D22A-AS1, TBC1D22B, TBC1D23, TBC1D24, TBC1D25, TBC1D26, TBC1D28, TBC1D2B, TBC1D30, TBC1D31, TBC1D32, TBC1D3H, TBC1D3P1-DHX40P1, TBC1D3P5, TBC1D3P6,
TBC1D3P7, TBC1D4, TBC1D5, TBC1D8, TBC1D8-AS1, TBC1D8B, TBC1D9, TBC1D9-AS1, TBC1D9B, TBCA, TBCB, TBCC, TBCCD1, TBCD, TBCEL, TBCK, TBILA, TBK1, TBKBP1, TBL1X, TBL1XR1, TBL1Y, TBL2, TBL3, TBP,
TBPL1, TBPL2, TBR1, TBX1, TBX10, TBX15, TBX18, TBX18-AS1, TBX19, TBX2, TBX20, TBX21, TBX22, TBX3, TBX3-AS1, TBX4, TBX5, TBX5-AS1, TBX6, TBXA2R, TBXAS1, TBXT, TC2N, TCAF1, TCAF2,
TCAIM, TCAM1P, TCAP, TCEA1, TCEA2, TCEA3, TCEAL1, TCEAL3, TCEAL4, TCEAL7, TCEAL8, TCEAL9, TCEAL9P1, TCEANC, TCEANC2, TCERG1, TCERG1L, TCF12, TCF15, TCF19, TCF20, TCF21, TCF24, TCF25, TCF3,
TCF4, TCF4-AS1, TCF7, TCF7L1, TCF7L1-IT1, TCF7L2, TCFL5, TCHHL1, TCHP, TCIM, TCIRG1, TCL1A, TCL1B, TCN1, TCN2, TCOF1, TCP1, TCP10L, TCP11, TCP11L1, TCP11L2, TCP1P2, TCTA, TCTN1, TCTN2,
TCTN3, TDG, TDH, TDH-AS1, TDO2, TDP1, TDP2, TDRD1, TDRD10, TDRD12, TDRD15, TDRD3, TDRD5, TDRD6, TDRD7, TDRD9, TDRG1, TDRKH, TDRKH-AS1, TDRP, TEAD1, TEAD1-AS1, TEAD2, TEAD3, TEAD4,
TEC, TECPR1, TECPR2, TECR, TECRL, TECTA, TECTB, TEDC1, TEDC2, TEDC2-AS1, TEDDM1, TEF, TEFM, TEK, TEKT1, TEKT2, TEKT3, TEKT4, TEKT5, TEKTIP1, TEKTL1, TELO2, Telomerase-vert, TEMN3-AS1, TEN1,
TEN1-CDK3, TENM2, TENM3, TENM4, TENM4-AS1, TENT2, TENT4A, TENT4B, TENT5A, TENT5B, TENT5C, TENT5C-DT, TENT5D, TEP1, TEPSIN, TERB1, TERB2, TERC, TERF1, TERF2, TERT, TES, TESC, TESK1, TESK2,
TESMIN, TESPA1, TET1, TET2, TET3, TEX10, TEX101, TEX11, TEX12, TEX13B, TEX14, TEX14BP, TEX15, TEX19, TEX2, TEX22, TEX26, TEX26-AS1, TEX26-AS2, TEX261, TEX264, TEX29, TEX30, TEX35, TEX36,
TEX36-AS1, TEX38, TEX41, TEX46, TEX48, TEX51, TEX53, TEX54, TEX55, TEX56P, TEX9, TF, TFAM, TFAP2A, TFAP2B, TFAP2C, TFAP2D, TFAP2E, TFAP2E-AS1, TFAP4, TFB1M, TFB2M, TFCP2, TFCP2L1, TFDP1,
TFDP2, TFDP3, TFE3, TFEB, TFEC, TFF1, TFF3, TFG, TFGP1, TFIP11, TFIP11-DT, TFPI, TFPI2, TFPT, TFR2, TFRC, TG, TGDS, TGFA, TGFA-IT1, TGFB1, TGFB1I1, TGFB2, TGFB2-OT1, TGFB3,
TGFBI, TGFBR1, TGFBR2, TGFBR3, TGFBR3L, TGFBRAP1, TGIF1, TGIF2, TGIF2-RAB5IF, TGILR, TGM1, TGM2, TGM4, TGM5, TGM6, TGM7, TGOLN2, TGS1, TH, TH2LCRR, THADA, THAP1, THAP10, THAP11, THAP12,
THAP12P10, THAP12P3, THAP12P8, THAP2, THAP3, THAP3P1, THAP4, THAP5, THAP6, THAP7, THAP7-AS1, THAP8, THAP9, THAP9-AS1, THBD, THBS1, THBS2, THBS3, THBS3-AS1, THBS4, THBS4-AS1, THEM4, THEM5, THEM6, THEMIS
